# germline cell cycle switching, mitotic to meiotic cell cycle

Organism: Rattus norvegicus
Source: Gene Ontology annotations
Aspect: biological process
Evidence codes: IEA electronic annotation; ISO sequence orthology

The process in which a germline cell switches cell cycle mode from mitotic to meiotic division.

Genes annotated directly (3):
- Meioc (meiosis specific with coiled-coil domain): involved in, IEA; ISO
- Ythdc2 (YTH N6-methyladenosine RNA binding protein C2): involved in, IEA; ISO
- Ovol1 (ovo like transcriptional repressor 1): acts upstream of or within, ISO

Identifier: GO:0051729
Synonyms: germline conversion to meiotic cell cycle; germline entry into meiotic cell cycle; germline initiation of meiotic cell cycle
Parent terms: is a cell cycle switching, mitotic to meiotic cell cycle
